# neurogenic placode

Organism: Danio rerio
Source: FishEnrichr library Anatomy GeneRIF Predicted zscore
Set type: genes predicted for the term from their co-expression with genes already linked to it

Genes (55):
akap12b alcamb amotl2a apela bmp2b ccnd1 cdx4 ctcf cxcr4a cyp26a1 ddx27 ddx39ab dld dvl2 etv4 etv5b fbl fgfr1a foxa3 foxi1 fzd7b gpc4 gsc hdac1 her1
her7 her8a hes3 irx7 metap2b mych nanog pcdh18b pou5f3 rac1a rbmx sae1 sall4 sfrp1a smarca4a smo snai1a snw1 sox11a sox11b stm tbx16 tdgf1 tp53 vangl2
vgll4l vox vrtn wnt5b wnt8-2
